Organism: Arabidopsis thaliana
Source: Gene Ontology annotations
Aspect: molecular function
Evidence codes: IBA biological aspect of ancestor; IDA direct assay

Genes annotated directly (2):
- NUDT7 (MutT/nudix family protein): enables, IDA PMID:16774931
- NUDX14 (nudix hydrolase homolog 14): enables, IDA PMID:18815383; IBA

GO term: ADP-glucose pyrophosphatase activity
Catalysis of the reaction: ADP-glucose + H2O = AMP + glucose-1-phosphate.
Identifier: GO:0080042
Synonyms: ADP-glucose pyrophosphohydrolase activity
Parent terms: is a ADP-sugar pyrophosphatase activity
